# tuberculoid leprosy

Organism: Rattus norvegicus
Source: Alliance of Genome Resources disease annotations
Evidence codes: IEA electronic annotation

A leprosy that results in one erythematous large plaque with well-defined borders that are elevated and that slope down into an atrophic center.

Associated genes (2):
- Il17a (interleukin 17A): marker via orthology, IEA based on IL17A (Hsa)
- Tap2 (transporter 2, ATP binding cassette subfamily B member): implicated via orthology, IEA based on TAP2 (Hsa)

Identifier: DOID:1025
Synonyms: macular leprosies; Macular Leprosy; Neural Leprosies; Neural Leprosy; smooth leprosy; tuberculoid leprosies
Parent terms: is a Paucibacillary Leprosy
